Organism: Aspergillus nidulans FGSC A4
Source: Gene Ontology annotations
Aspect: biological process
Evidence codes: IBA biological aspect of ancestor

Genes annotated directly (1):
- ANIA_05114 (ribonuclease H2 catalytic subunit RNH201): involved in, IBA

GO term: ribonucleotide excision repair
The pathway by which a ribonucleotide is removed from DNA and replaced by a deoxyribonucleotide. The ribonucleotide is incised by RNase H2, and further excised by an endonuclease. The resulting 1 nt gap is then repaired by DNA polymerase and DNA ligase.
Identifier: GO:1990516
Parent terms: is a mismatch repair involved in maintenance of fidelity involved in DNA-dependent DNA replication
